GO term: dTMP biosynthetic process
Species: Mus musculus
Database: Gene Ontology annotations
Description: The chemical reactions and pathways resulting in the formation of dTMP, deoxyribosylthymine monophosphate (2'-deoxyribosylthymine 5'-phosphate).
Identifier: GO:0006231
Synonyms: dTMP anabolism; dTMP biosynthesis; dTMP formation; dTMP synthesis
Parent terms: is a pyrimidine deoxyribonucleoside monophosphate biosynthetic process; is a pyrimidine deoxyribonucleotide biosynthetic process; is a dTMP metabolic process
Child terms with annotated genes: dTMP salvage (1)
Aspect: biological process
Evidence codes: IBA biological aspect of ancestor; IDA direct assay; IEA electronic annotation; IMP mutant phenotype; ISO sequence orthology; ISS sequence or structural similarity; NAS non-traceable author statement

Genes annotated directly (9):
- Dctd (dCMP deaminase): involved in, IBA
- Dut (deoxyuridine triphosphatase): involved in, IEA; ISO PMID:10952785; ISO PMID:15322254
- Nme1 (NME/NM23 nucleoside diphosphate kinase 1): involved in, NAS PMID:26299592
- Nme2 (NME/NM23 nucleoside diphosphate kinase 2): involved in, NAS PMID:26299592
- Nme3 (NME/NM23 nucleoside diphosphate kinase 3): involved in, NAS PMID:26299592
- Rrm1 (ribonucleotide reductase M1): involved in, IMP PMID:3043191
- Rrm2 (ribonucleotide reductase M2): involved in, IMP PMID:3043191
- Shmt1 (serine hydroxymethyltransferase 1 (soluble)): involved in, IMP (occurs in liver) PMID:19513116; ISS; IEA; ISO
- Tyms (thymidylate synthase): involved in, IDA (happens during S phase) PMID:22057276; IEA; IBA; ISO

Further genes annotated to more specific terms (1):
- Tk1 (thymidine kinase 1)
